Set: Up in vitamin C in endothelial cells human
Species: Homo sapiens
Database: Enrichr library Enrichr Users Contributed Lists 2020
Set type: gene lists contributed by users
Resource: https://maayanlab.cloud/Enrichr

Genes (414):
ACTR1B, LMNB1, ERN1, ZNF266, CXCL3, RRP15, RAB38, HTR1B, GFOD1, PMAIP1, PEX1, CADPS2, CNRIP1, MRPL27, IQGAP3, STAT2, IFI44L, ANKRD28, SETD6, LBR, PFKM, MT2A, KIF4A, NUP37, GRAMD1B,
PLK1, PHF19, CNTROB, SCARA3, PDE1C, FBXL5, PRC1, HMOX1, DARS2, TRIM16L, LIN7A, HMMR, BUB1B, LHX6, TMEM218, MGST1, ALDH3A2, USP9Y, DTX3, CNTRL, GPSM2, HACD4, TYK2, PPWD1, STK17B,
LRRCC1, TOP2A, CCNB1, RBM18, HDDC2, EIF1AX, CDCA7L, STAMBPL1, TSC22D3, PTPN22, MPHOSPH9, TKT, KIF15, STAT6, KIF22, PFKP, GABBR2, SKA3, TNC, PIGBOS1, MAD2L1, EIF1AY, IFT80, RAVER2, ARHGAP11A,
GSTK1, PSME2, ARHGAP4, PLEKHH2, CENPE, FANCL, TYW5, ASPM, APOL6, MRPL52, PLEKHG4, OAS1, SLFN13, BMX, NLN, UPF3A, MT1X, TTK, RAB32, APLN, DHFR, DHFR2, EXOSC9, TMEM237, MED24,
SLC6A6, AP4B1, CPED1, PPP2R3C, TK1, IFT57, HMGB2, WDR11, SEMA3A, CCNB2, PARP14, MAP3K4, NQO1, TSTD1, KIF20A, MIOS, SPTLC3, CCDC152, MCM8, MPZ, RBM17, PTTG1, NUF2, TNS3, DNAH8,
HPS3, RAC2, PRKAR2B, DLGAP5, PFKFB3, KIF4B, KIF11, DANCR, CA12, PGBD1, TRIM16, TDP1, OAS2, PGBD2, HMGA2, VPS29, CBR3, POLM, CCNA2, GBP1, SOCS2, MFAP2, STRIP2, PSIP1, TRO,
AURKA, ICAM1, PSME1, MCM5, UFSP2, PTTG2, AURKB, GSTM2, ZWINT, PNISR, IL18R1, CCDC181, TRBC1, FAM107A, FAM111A, GIPC2, G0S2, PSMB8, CAMK2D, PIMREG, SNHG3, HMGN2, MAZ, BORA, CLU,
PARP12, CREBZF, GPNMB, KIF2C, THOC1, COL4A5, RGS7BP, TLL1, TMEM71, PBK, KCNT2, KIFC1, EBAG9, CAMKK2, DPYSL3, ABCB7, EHBP1L1, PTPRN2, AASS, WDR73, ZNF711, CRYBG1, CDC20, AKR1C3, NET1,
KIF18A, CTHRC1, BAG2, ING3, DUT, ITPRIPL1, INCENP, SLC7A11, AEBP1, MCM3, CLSPN, RPL36A, COL4A6, PYGL, FTO, ANAPC4, FADS2, FSTL5, CCDC25, CUL4B, ANAPC5, SPIDR, TCN2, SACK1D, MX2,
IL33R, CENPI, CDCA7, WARS2, LY75, TRA2B, DEPDC1B, SCRN1, TMT1A, GAS5, AKR1C4, STC2, UBA7, HMGB3, SGO2, INO80E, OGDH, COQ3, CCDC150, ZNF735, HMGN3, BIRC5, RHNO1, CCDC88A, MME,
MERTK, ITGB4, ORC2, CD274, TAF1C, HNRNPDL, FDFT1, TRMT2B, GBP2, KRI1, IFIH1, SLC35D2, NME7, MYBL2, WDR19, GHDC, ADGRG6, DDX39A, SLFN11, ZNF486, RPL22L1, SRSF5, SNHG15, RBBP7, COMMD8,
PAPLN, CXCL6, KCNMA1, HPF1, GOT2, CCDC14, TBC1D1, ALDH1A2, BIRC3, NCAPD2, NTHL1, CEP70, BAG1, CXCL1, PTGR1, NUSAP1, P2RX7, APBA3, FKBP5, ARHGAP22, GSDMD, TCEA3, MELK, MYO19, MDM4,
NLRC5, ACAD9, ANP32E, ZNF679, TMEM97, PTTG3P, KLF9, SLC3A2, GNPAT, PCLAF, GNPDA1, DPYD, GALNT6, SGK1, ABCC3, FANCD2, MCM7, AKR1C2, CLK1, UBE2C, TRBC2, MX1, NUDCD2, VSIG10, SCD,
KIF14, TMEM220, LNX1, CCDC18, ZNF562, RACGAP1, MMAB, TBC1D4, GCNT2, FOXM1, GINS1, NEK2, DDX3Y, NABP1, RPS4X, CTSK, CYB5R2, HIF3A, PARPBP, SEL1L3, CCNL1, TRIM21, TRB, HDAC6, KLHDC4,
PHKA1, ALCAM, LY75-CD302, B3GALNT1, PKN3, IFI44, ITGA3, AQP1, SNCA, CDKN3, CFH, TARBP1, GALNT15, SH3BP2, UHRF2, PGM1, AKR1C1, CXCL2, ICAM2, MTHFD1, DEPDC1, CBR4, OAS3, OXA1L, GBP3,
CAPG, GPX7, CXCL5, ZNF722, EXOC3, ZNF561, PIR, NDC80, MBNL3, DHODH, GTPBP6, ZNF506, FANCI, CDCA3, TUFM, HTATIP2, CEP55, PLK4, MAP4K2, KIAA1217, SPAG5, VARS2, PARP9, SCFD2, RPGR,
NBEAL2, CDK1, PTPN2, TPMT, PLP2, HNRNPH1, KDM5D, CAMK1G, ADCY3, MCCC1, SETDB1, NFS1, TLR3, MGLL
